# 17234769-TableS2a

Organism: Homo sapiens
Source: Harmonizome dataset GeneSigDB Published Gene Signatures
Set type: PubMedID
Association: gene-PubMedID associations by PubMedID of publication reporting gene signature
Measurement: association by data aggregation

Genes (294):
TXNDC9, IL32, NAA35, CHAF1A, CCNE1, CEBPG, ATP1A1, TUBB4B, VDAC1, RAD23B, BABAM1, NADK, MAPK6, MELK, CDK8, FDPS, FGFR4, TCP1, GRIN2C, NOL8, TFCP2, TPX2, TUBB4A, POLR2K, PCSK6,
HSD17B7, CLINT1, FDFT1, PSMC2, GMNN, ACSM3, ANKMY2, TOP2A, RTCA, BUB1B, USP14, ELMO2, ANXA4, FABP3, GPHRB, PTTG1, TMEM41B, EPRS1, RNGTT, SMARCA4, AREL1, RARS1, STC1, TUBA1B, STOM,
RDH11, CDC123, KDM4B, UFD1, ZMPSTE24, SLC20A1, FANCI, MRPL18, CD164, PMAIP1, TARBP2, TUBA1C, RRM2, SPTLC1, IGF2R, SLC7A5, RALGPS1, HMGB2, MED27, BARD1, MTHFD2, GNG5, NPTX2, MVD, TNPO1,
ACTR2, ACOT7, CDK17, H2AZ1, LGALS8, KIF5B, CEP76, GGH, CENPF, TSC1, EXTL2, IARS1, SLC1A3, MSMO1, FBN2, YKT6, ENO1, ACLY, ZWINT, ELF4, ARPC5L, PTP4A2, LSM4, ABCC1, NEK2,
DAP3, PSMA3, POLE3, BRD3, TNFAIP3, COL4A2, KIF3C, NUDT1, COPE, CTC-338M12.4, UBE2K, SRPRB, SUMF2, PRC1, YIPF2, WDR77, PLEKHB2, ERG28, ORC6, DDX39A, CCT6A, GADD45A, PSMD11, MICA, WSB2,
STXBP1, CDK1, PRRC2C, GAPDH, DCAF15, ELOVL6, VPS41, PIR, MED8, PCYOX1L, CDCA3, AURKA, CAND1, CDC25A, PCLAF, JAG1, CCNB1, SPARC, UBL5, EPB41L4B, SLC2A6, JAKMIP2, ATP6V0B, GLRX2, SNX6,
SMC4, KIF2C, PLA2G15, DNAJB1, ASPM, INS-IGF2, NR1H4, KHNYN, PBK, HMGCS1, DICER1, BUB3, SKP2, ANGPT2, TMEM106C, QTRT2, XPO1, ARPC3, EBP, MAD1L1, NRAS, TMEM131L, PARPBP, SLC35D1, INTS7,
PI4KB, CDC50A, MTF2, SLC7A11, PSME4, MAPRE1, RIOK3, CAPZA1, OAZ1, KPNA3, TWF1, NEU1, RACGAP1, NNT, P4HA2, ARF3, ERP29, SNRPA1, HDAC1, HSF2, SLC31A2, SC5D, FAM32A, HSPA13, MCM2,
ACAT2, TDG, CMC2, KMT5A, IGF2, HOMER1, LPIN1, EIF2S2, ANKHD1-EIF4EBP3, PIGK, LSM5, HMGCR, DHCR7, PRDM4, TUBA1A, LSS, TMPO, MLF1, RHOBTB3, PSMB7, TUBB3, RFWD3, KIF14, SLC16A1, TPD52L2,
RFC5, DTL, GNRHR, KIF20A, TMED9, CENPM, BUB1, DCTN2, RTN4, PPIA, MCUR1, TNPO3, ZBTB43, CDC25C, ATP6V1G1, SUCO, GAPVD1, CEP43, GLO1, TBK1, PDE4B, DDA1, ESPL1, FGFR1, IGF2BP3,
ZWILCH, SLC25A24, PLXNC1, BICD2, PANK3, TBC1D13, RAD1, EZH2, RNF34, MYO9B, SCD, ICMT, KIF1B, SQLE, CNOT8, INHA, MARS1, STX12, PSMD14, DNAJB6, UBE2V2, TAF9, XPO6, SNX24, DNMT1,
ATP13A1, DPP3, CDC23, SART3, CDK5RAP2, RPAP3, SLC36A1, DNAJC6, DOLK, MVK, FOXM1, DYNC1H1, TMEM97, MICB, TXN, CAD, ENSA, BZW2, RPN2

Study: PMID:17234769
Link: http://genesigdb.org/genesigdb/signaturedetail.jsp?signatureId=17234769-TableS2a
